# mitotic spindle elongation

Organism: Homo sapiens
Source: Harmonizome dataset GO Biological Process Annotations 2023
Set type: biological process
Association: gene-biological process associations from curated gene annotations
Measurement: association by literature curation

The cell cycle process in which the distance is lengthened between poles of the spindle. Spindle elongation begins during prophase and ends during anaphase B. (Gene Ontology, GO_0000022)

Genes (11):
- AURKB (aurora kinase B)
- AURKC (aurora kinase C)
- BIRC5 (baculoviral IAP repeat containing 5)
- CDCA8 (cell division cycle associated 8)
- INCENP (inner centromere protein)
- KIF23 (kinesin family member 23)
- KIF4A (kinesin family member 4A)
- KIF4B (kinesin family member 4B)
- MAP10 (microtubule associated protein 10)
- PRC1 (protein regulator of cytokinesis 1)
- RACGAP1 (Rac GTPase activating protein 1)

Link: http://amigo.geneontology.org/amigo/term/GO_0000022
